# RNA exonuclease activity

Organism: Mus musculus
Source: Gene Ontology annotations
Aspect: molecular function
Evidence codes: IDA direct assay; IEA electronic annotation; ISO sequence orthology; ISS sequence or structural similarity

Catalysis of the sequential cleavage of mononucleotides from a free 5' or 3' terminus of an RNA molecule.

Genes annotated directly (4):
- Cnot6 (CCR4-NOT transcription complex, subunit 6): enables, ISS; IEA; ISO
- Cnot7 (CCR4-NOT transcription complex, subunit 7): enables, ISS; IEA; ISO
- Exosc10 (exosome component 10): enables, IEA; ISO
- Zc3h12a (zinc finger CCCH type containing 12A): enables, IDA PMID:19322177

Further genes annotated to more specific terms (33):
- Cnot1 (CCR4-NOT transcription complex, subunit 1)
- Cnot2 (CCR4-NOT transcription complex, subunit 2)
- Cnot6l (CCR4-NOT transcription complex, subunit 6-like)
- Cnot8 (CCR4-NOT transcription complex, subunit 8)
- Cpsf3 (cleavage and polyadenylation specificity factor 3)
- Dcp2 (decapping mRNA 2)
- Dis3 (DIS3 homolog, exosome endoribonuclease and 3'-5' exoribonuclease)
- Dis3l (DIS3 like exosome 3'-5' exoribonuclease)
- Dis3l2 (DIS3 like 3'-5' exoribonuclease 2)
- Eri1 (exoribonuclease 1)
- Eri2 (exoribonuclease 2)
- Eri3 (exoribonuclease 3)
- Exd2 (exonuclease 3'-5' domain containing 2)
- Helz2 (helicase with zinc finger 2, transcriptional coactivator)
- Isg20 (interferon-stimulated protein)
- Isg20l2 (interferon stimulated exonuclease gene 20-like 2)
- Myg1 (melanocyte proliferating gene 1)
- Noct (nocturnin)
- Pan2 (PAN2 poly(A) specific ribonuclease subunit)
- Pan3 (PAN3 poly(A) specific ribonuclease subunit)
- Parn (poly(A)-specific ribonuclease (deadenylation nuclease))
- Pde12 (phosphodiesterase 12)
- Pld3 (phospholipase D family member 3)
- Pld4 (phospholipase D family member 4)
- Pnldc1 (poly(A)-specific ribonuclease (PARN)-like domain containing 1)
- Pnpt1 (polyribonucleotide nucleotidyltransferase 1)
- Polrmt (polymerase (RNA) mitochondrial (DNA directed))
- Rexo2 (RNA exonuclease 2)
- Supv3l1 (suppressor of var1, 3-like 1 (S. cerevisiae))
- Toe1 (target of EGR1, member 1 (nuclear))
- Usb1 (U6 snRNA biogenesis 1)
- Xrn1 (5'-3' exoribonuclease 1)
- Xrn2 (5'-3' exoribonuclease 2)

Identifier: GO:0004532
Synonyms: exoribonuclease activity
Parent terms: is a exonuclease activity; is a RNA nuclease activity
Child terms with annotated genes: RNA exonuclease activity, producing 5'-phosphomonoesters (36)
